dynein intermediate chain binding
Canis lupus familiaris, Gene Ontology annotations

Binding to an intermediate chain of the dynein complex.

Identifier: GO:0045505
Parent terms: is a protein binding
Aspect: molecular function
Evidence codes: IBA biological aspect of ancestor; IEA electronic annotation

Genes annotated directly: enables, IEA (14):
- FRRS1L (ferric chelate reductase 1 like)
- SPTBN5 (spectrin beta, non-erythrocytic 5)
- A0A8I3MWS8
- LOC119877744 (dynein light chain roadblock-type 1)
- DYNLRB2 (dynein light chain roadblock-type 2)
- DNAH14 (dynein axonemal heavy chain 14)
- DNAAF5 (dynein axonemal assembly factor 5)
- DNAH6 (dynein axonemal heavy chain 6)
- A0A8I3MC67
- HTT (huntingtin)
- HOOK3 (hook microtubule tethering protein 3)
- A0A8I3P0L5
- DNAH5 (dynein axonemal heavy chain 5)
- A0A8I3MY17

Genes annotated directly: enables, IBA; IEA (12):
A0A8I3NTK6, A0A8I3PK56, A0A8I3PTW6, BICD1, DNAAF6, DYNLL1, DYNLL2, DYNLT1, DYNLT2B, DYNLT3, DYNLT4, DYNLT5

Genes annotated directly: enables, IEA; IBA (10):
DNAH1, DNAH11, DNAH12, DNAH17, DNAH2, DNAH3, DNAH7, DNAH8, DNAH9, DYNC1H1
